microRNA: mmu-miR-26b-5p (part 1 of 2)
Species: Mus musculus
Database: DIANA-TarBase v9

Targets supported by HITS-CLIP (6455):
Eif4e2 Zfp871 Cyb5r4 Mrpl37 Cdc5l Fzd7 Ptger4 Syt7 Cyp11a1 Utp15 Dad1 Ireb2 Pofut1 Arhgap6 Igsf23 Lrba Virma Foxm1 Ralgds Qki Nup88 Des Il17rd Carm1 Pum2
Sdhaf2 Rars2 Ier3 Trim34a Trem2 Klhl21 Lrrc32 Arid3a Secisbp2l G3bp2 Aars1 Txndc11 Lrig1 Ccs Kdm1b Tlcd4 Psmd1 Pde12 Cox17 Pla2g15 Ppp3cb Ube2i Sgk1 Bivm Rpn1
Pcnx1 Gtf2h5 Smad7 Itm2b Lpcat3 Lcorl Slc15a3 Ifng Creb3l2 Flnb Tfrc Lonrf1 Nme1 Phlda1 Zfp180 Zbtb37 Rsrc1 Bltp2 Traf3 Diablo E2f3 Plppr2 Ap5m1 Snx6 Capza2
Mfsd1 Sh3bgrl2 Zmynd19 Mios Nras Snx29 Lpp Sri Hgd Myh10 Twf2 Ccdc127 Strap Wdr35 Pak3 Chd8 Cdkn2c Pdzd8 Ambp Mmut Rsad2 Pxk Itgb7 Clec2d Calm1
Rxrb Clptm1l Acbd5 Sytl2 Pdha1 Gmcl1 Gaa Cep83 Elmod2 Slpi Hspa2 Gtf3c2 Sesn1 Ubd Mcts1 Vps13c Smpd1 Smug1 Nek9 Abi1 Hapstr1 Laptm5 Rcl1 Traf4 Sulf2
Rnf13 Nrarp Cep57 Reep5 Phf20 Fnip2 Atg101 Abcc1 Hus1 Sirt7 Zfp507 Adam11 Dpp4 Cert1 Ddx6 Gpr107 Dck Sdcbp2 Fxyd1 Pik3r2 Cyp2c29 Dgcr2 Lancl2 Dusp22 Esam
Dip2b Gatm Med23 Met Esr1 Rnf114 Baz2b Faf1 Itga3 Kcnq4 Oard1 Scaf11 Arhgap45 Akr1c19 Klhl22 Arhgap10 Clcn4 Selenot 1700066M21Rik Zbtb18 Zfhx3 P2rx5 Hnrnpul1 Scap Pip5k1c
Crim1 Tmbim4 Dmxl1 Dctn6 Tmem234 Naa60 Dab2 C1qtnf9 Slc35f6 Cog5 Slc38a1 Topbp1 Slc8a1 Tmem154 Gclc Trappc1 Ndufb10 D17H6S53E Ar Insig2 Slc10a1 Cux1 Psmc6 Cenpl Mrps5
Gpbp1l1 Fhip2a Slc7a2 Arv1 Cdc37 Tbc1d25 Lix1l Erp29 Hnrnpul2 Tdo2 Cd55 Pnpla8 Plag1 Gid4 Eloc Slfn1 Ndufs1 Zdhhc6 Tet3 Ift46 Pkp2 Skic2 Lrp4 Kpna3 Dsel
Ppa2 Emc3 Nr3c2 Usp12 Kcnb1 Slc43a2 Ckb Dnajc16 Atg14 Ttyh2 Obsl1 Ywhaz Vsir Eif3m Wdr36 Phka2 Actr3 Hmbox1 Zfp367 Lrig3 Tnfsf8 Ccdc126 Shmt1 Marchf7 Ppargc1b
Smim7 Vldlr Rpl22 Iyd Atosb Tvp23b Ubr2 Tmbim6 Brd10 Nat8f1 Malt1 Slc39a14 Wapl Mcfd2 Mthfd1 Thg1l Ptpn9 Erap1 Emb Kcnk5 Dmac2l Ace Dctn4 Phyh Fgg
H2-K1 Cnep1r1 Hmgxb3 Dek Hivep3 Arhgap17 Anks1 Klc1 Fam114a1 Gfm1 Phax Vps29 Akap11 Oit3 Bod1l Serpinf2 Itprid2 Eif4g2 Kansl1l Ccnt2 Rap1b Rab7b Eif2s2 Pgap3 Cpsf1
Ndufv2 Setd2 Ccdc117 Arcn1 Camkk2 Zfp951 A430005L14Rik Hspe1 Ube2k Sparcl1 Tnfrsf1b Nf2 Nudt19 Aldh4a1 Slc10a7 Gpr174 Dmap1 Nacc1 Lrp6 Inpp1 Ppip5k1 Bhmt2 Clcc1 Trim44 Pbx1
Hmgcs1 Arhgap26 Arl4c Csnk1g1 Zbtb9 Ap1ar Stn1 Calm2 Nt5dc1 Dusp4 Rbbp6 Ift80 Taf8 S1pr1 Bmpr1a Prmt1 Pfdn2 Tepsin Mgst1 Clcn7 Hal Kcnn3 Ndrg4 Dmpk Haus3
Rsbn1l Pola1 Osbpl1a Chm Flot1 Pitx2 Mbd2 Dhfr Neurl4 Ccdc88c Yipf1 Acmsd Trim6 Wdfy2 Dennd2c Tmtc4 Pmepa1 Hsdl2 1700006A11Rik Vat1 Il7r Agbl5 Mospd2 Hivep2 Atxn7l2
Rad54b Dgke Stx6 Rock2 Nr2c2 Micall1 Ca12 Mark2 Grtp1 Tmem170b Tmem165 Lpar1 Gramd1b Ap3m1 Itpr3 Vamp2 Snx2 Gpsm2 Timd2 Myo1c Adnp 9130401M01Rik Qng1 Sgsm2 Arhgef6
Fkbp15 Phb1 Irag2 Med13l Nus1 Synj2 Gda Casp8ap2 Ptgs2 Cct8 Hdac4 Prr15 Zswim3 Zfp664 Spata6 Zfp72 D5Ertd579e Dcun1d4 Afg3l1 Mtr Magi1 Taok3 Kdelr1 Tram1 Tmem183a
Ugt2b1 Thnsl1 Flywch1 Nudt16 Mboat1 Kras Ermp1 Ewsr1 Lgmn Pde4d Nrap Hectd3 Ep400 Cabin1 Ascc3 Vps4b Bbs2 Ifih1 Mppe1 Cct2 Adrb2 Taf2 Arl4a Fam241a Art2b
Rps19bp1 Zfp414 Chka Sec31a Zfp110 Hsp90aa1 Gmps Peg10 Smarcad1 Suclg2 Numb Stambp Orc4 Synpo2l Papolg Drp2 Mier1 Csgalnact2 Mrc1 Gmeb1 Morc2a Exoc6 Bsg Phf10 Msh2
Ralgps2 Plcl2 Lnpk Itga4 Mrpl1 Mrpl11 Uqcrb Twf1 Atf4 Junb Cstf2t Ddit4 Elavl1 Dock10 Tlr4 Glrx3 Clp1 Srsf6 Cpsf4 Uba6 Fam111a Iqcb1 Iqgap1 Sec31b Usp42
Mgst3 Hmga2 Elp2 Utp20 Ebna1bp2 Cpsf2 Pter Rcan1 Xxylt1 Mzb1 Hat1 Gucy1a1 Lox Mrps6 Stag2 Ptpa Trmt61a Acot11 Zfp369 Dedd Epc1 Tsc1 Ppp1cb Ccdc71l Dlgap5
Ccnd1 Dapk1 Dcaf8 Sirt6 Inhca Fam222a Ier5 Fgfr1 Mmadhc Adgrl1 Xrn1 Gstp3 Pds5b Eif3d Prrg1 A130010J15Rik Dock7 Btla Mrps31 Mex3c Slc22a23 Slc30a4 Ciapin1 Ppm1j Sh3glb2
Ets1 Ccn4 Atxn1l Ahcyl2 Ubn1 Eif5a Taok2 Jade3 Cttnbp2 Ca5b Zbtb21 Kitl Morf4l2 Trim11 Parp10 Fndc5 F2rl1 Tada2b Lrrc8b Slc25a15 Ppme1 Tmpo Cnst C9orf72 Cav1
Cd63 Trim33 Ccdc141 Fam120a Ptprm Pgpep1 Hacd2 Nek2 Fpgt Myom2 Ypel2 Slc6a6 Gm44502 C87436 Brcc3 Mtmr12 Fgfr1op2 Alad Arhgef40 Kif14 Ubxn8 Lamp2 Abca2 Sobp Apob
Osbpl9 Nucleolin Ccar2 Abcd1 Pdlim3 Mpp7 Aspn Igf1r Rmdn1 Xirp2 Snai1 Ift172 Mrps15 Ppp1r3b Rbl2 Dhx36 Stam2 Ndufb5 Tbc1d19 Vps11 H2-Aa Itgal Wbp1l Sirt1 Wdr13
Lclat1 Ropn1l Tlnrd1 Dcaf13 Stk39 Epha4 Blm Snn Mccc1 Sf3b1 Dusp10 Slc22a5 Tlr13 Sdhb Map4k3 Zdhhc8 Crls1 Aebp2 Pdgfb Drosha Per1 Atxn3 Smc6 Nr4a1 Npc2
Tmed9 5730455P16Rik Slc12a8 Zbtb26 Wdr44 Strip1 Chmp7 H2az2 Bach1 Or7g30 Larp1 Fbxo28 Cx3cl1 Lrrc8d Denr Krr1 Eif3l Hecw2 Nfx1 Ryr1 Got1 Dennd2d Foxk2 Mtmr2 Trip11
Ccdc134 Scaf8 Nfyc Zfp512 Spire1 Fah Bmf Cpeb4 Mrpl34 Ifnlr1 Elac1 Tollip Dennd4a Pogz Setbp1 Prkci Hectd1 Hsp90ab1 Creg1 Gabpb1 Trim37 Nfu1 Cnn2 Heg1 Spg11
Appl1 Slc17a2 Fam53b Kif5b Abr Gtf2e2 Slc41a1 Cd151 Cd69 Rpn2 Ulk2 Snai2 Rabep1 Parpbp Onecut2 Ctnnd1 Sowahc Phf23 Acss2 Rnf139 Ubxn7 Piga Gnpda1 Wee1 Aco2
Rab27a Appl2 Samd4 Rnf103 Rftn1 Rab21 Add3 Agfg2 Nup107 Tiparp Utp11 Cdc23 Mbd1 Mtf1 Tmem230 Lbh Sesn3 Irf2 Dars1 Zc3h12c Zfp770 Usp38 Cdc25b Tppp Josd1
Naaladl2 Mical2 Dnajc13 Cldnd1 Kif23 Gm28635 Ints12 Jcad Derl2 Bloc1s4 Skap2 Gabarapl2 Vkorc1 Zfp800 Gpd1 Wbp2 Cebpd Ryr2 Tln1 Arap1 Rbpms Pigx Cnrip1 Dnajc2 Pik3cb
Sar1b Lrrc8a Ncbp3 Gucy1b1 Tmem19 Uqcrh Fam149a Acsl1 Fip1l1 Cct7 Zbtb43 Brd2 Dnmbp Lzts2 Kmt2c Jmjd1c Dennd4b Hoga1 Nceh1 Blzf1 Hspd1 Clcf1 Rnf38 Zfyve9 Myo1f
Selenop Nup93 Klf7 Tmem245 Ppp2r3a Mfge8 Dbi Grina Rnft1 Kmt2e Iars2 Hlcs Deptor Pkn2 Igfn1 Stxbp2 G3bp1 Tgfbr3 Srek1 Uri1 Il12rb1 Uroc1 Lyzl4 Frmd6 Atp6ap1
Tbce Nudt7 Pdcd2l Etaa1 Mrps2 Trrap Rab3ip Snx27 Dnajc8 Znrf3 Shq1 Ncor1 Strada Pign Ccdc88a Hacl1 Rragd Klb Fam91a1 Zng1 Irs2 Cyld Sp3 Rdx Rmdn3
Fcho2 Mms19 Myo6 Ddx24 Cp Nsun4 Bicd2 Rnaseh2b Selenbp1 Sfmbt2 Manea Rbm25 Tomm34 Pten U2surp L3mbtl2 B9d1 Bace1 Psme4 Plekhm2 Rbx1 Rcc1l Btk Zfp385a Wac
Plekha5 Ate1 Wipf2 Tap1 Slc1a2 Pcx Atp13a1 Camk1d Tars3 Tef Stard9 Fsd1l Arhgap4 Lin37 Naxd Cd72 Casp9 Kdm4c Anks4b Eif2ak4 Bbc3 Atp2b1 Pias1 Zfp142 Zfp213
Arid2 Glrx Pkd2 Smad9 Numa1 Bcor Plbd2 Msl3 Prdx6 Cebpzos Arl13b Ank1 Ivd Rimoc1 Cnpy2 Pcdhb16 Col14a1 Usp5 Ak4 Dip2c Adar Lats1 Lrrk1 Erlin1 Tsc2
Cul4a Ywhab Atp9b Dlgap4 Epha2 Zfp362 Kctd18 Mrps30 Sptssa Mboat2 Brat1 Kyat3 Cdc42bpb Mix23 Gnpat Ppie Mad2l1bp Abraxas2 Ppt1 Ippk Pms1 Nynrin Rfk Sp4 Bak1
Cat Golm2 Zc3h15 Rnf150 Zcchc7 Naa25 Iqgap2 Cse1l Gtf2i Wdr20 Pdxk Myh4 Scd2 Stag1 Srsf5 Zfp386 Rffl Eef2 Egln3 Naa50 Eprs1 Gmip Pkp3 Hs6st1 Senp6
Insr Afap1 Kbtbd11 Rapgef6 Shprh Pigt Ankrd11 Igf1 Ttyh3 Bag5 Spaca6 Lgals8 Arl6ip5 Ikzf4 Eno1 Zbtb20 Aaas Map1a Rps6kb2 Ric1 Xiap Parvb Lbr Glud1 Stat1
Uxs1 Mlf2 Nkd2 Flvcr1 Prrc2c Slc16a2 Birc5 Mxra8 Bltp3a Fbxo5 Zc3hav1 Ywhae Laptm4b Asgr1 Stim2 Kdm4a Ret Brdt Rexo1 Xk Aldob Zfp281 Rab1a Gmfb Nkiras2
Cytip Sft2d3 Card19 Vma12 Nup155 Patl1 Hsd17b7 Faah Oxct1 Dlst Gars1 Afg2a Gcn1 Ptpn4 Gjb2 Cdin1 Bcas3 Fbxo7 Rubcn Dip2a Ttc17 Zhx3 Ikbkg Zfp397 Mcmbp
Mtch2 Rasgrp3 Plekhb2 Rnf6 Tmx3 Rptor Uqcrq Sh2d2a Rnf130 Aqr Ap1g1 Arhgef4 Pi4kb Morc4 Lonp2 Lrrk2 Tmem184c Map3k5 Tob1 Ogdh Uba5 Kat6b Gnai3 Zfp384 Dchs1
Ddx10 Zkscan3 Fgb Arhgef5 Wdr89 Pdk4 Uqcc1 Zscan26 Hspa4 Cd40lg U2af2 Cracr2a Gpsm1 Spata31d1d Dhrs3 Man1a2 Ptprc Luc7l3 Tmem120b Cops7b Atg4a Ank3 Cd36 Mfap3 Exosc6
Ash2l Yme1l1 Supt20 Coq6 Ephx4 Klhdc1 Pxdn Esyt2 Pdgfra Fbxl18 Rnf115 Cdk14 Tfpi Clip1 Impa1 Hnrnpm Ccdc80 Rnpc3 Ccdc6 Tbrg1 Slc39a6 Fam117b Rsf1 Pphln1-ps1 Eif3a
Mib1 Stab2 Kdm5d Dab2ip Ttc13 Ciao2b Rapgef2 Spty2d1 Mbtd1 Tmem143 Hip1 Mall Nckap1 Arid4a Tnpo3 Xrcc4 Chsy3 Stx16 Pold1 Dennd5b Pkia Vkorc1l1 Ercc5 Prdx4 Actr1a
Smarcd2 Jup Cdip1 Zfp36l2 Bub1 Ces3a Rbsn Adk Dock8 Sppl2a Eya3 Timp3 Luzp1 Kdm2a Med17 Mysm1 Atp11b Zdhhc18 Fam53c Srbd1 Dnajb5 Spint2 Ypel5 Tprkb Irf4
Tut4 Arl14ep Mfsd6 Dido1 Polr3a Kmt5a Fam98b Med10 Cdk6 Nol6 Ncapd2 Arhgef10 Heatr5b Braf Pcnp Gstcd Cd44 Ddx55 Hnrnph2 Pdcd10 Naa35 Trak1 Scyl2 Peli2 Mtres1
Frmd8 Cap1 Sec62 Fastkd1 Txnip Nup58 Slamf7 Tor1aip2 Mmd Sympk Tbx18 Eif3g Cd48 Lztr1 Ranbp10 Klf15 Prkcsh Bag6 Faap20 Ncoa3 Rnf181 Yrdc Zfp280d Il21 Ahsa1
Mtmr10 Dock9 Spag9 Rell1 Hcfc1 Gng2 Dhdh Pde4a Ano6 Igf2r Otud6b Keap1 Nol11 Adipor1 Plagl2 Mlxipl Aptx Fcsk Prrc2a Miga1 Cpne1 Mier2 Birc2 Kremen1 Srp9
Fem1b Cpsf3 Polr3f Rabgef1 Mllt6 Nt5c3 Nme2 Klhl5 Mat1a H13 Gc Aopep Hsbp1 Plekhf2 Get1 Blcap C1qbp Clspn Vwa8 Marchf6 Tnfrsf13b Adcy6 Ndufs4 Ddx3y Arhgap15
Atm Tbccd1 Ahi1 Akr1c14 Ulk1 Csnk2a2 Herc1 Med25 Znrf2 Ddhd1 Fndc3b Zfp260 Adhfe1 Bin1 Nfat5 Ncstn Dram2 Rsrp1 Dgka Abcc2 Abhd17b Ilrun Man2a1 Clasp1 Clec1a
Abca6 Spin4 Cytl1 Fbxl20 Fen1 Nudcd3 Ppp6c Gpr22 Cyp4f14 St3gal5 Patz1 Ylpm1 Pak2 Aig1 Nktr Mon1b Zfp106 Col1a1 Pafah1b2 Eif2ak1 Uggt1 Vamp4 Cd2ap Slc7a1 Rgs1
Kif13b Fads2 Dapk3 Timcc Fam13b Hnrnpdl Taf1 Chp1 Pdlim2 Narf Zmat3 Cd9 Lrrcc1 Tnks2 Prkaa2 Hpse Akap6 Acbd3 Ppp2r2a Cdc42 Riok1 Hspa5 Mlh1 Il12a Khk
Fxr1 Cdc73 Cfap36 Btbd7 Sox9 Slc20a2 Frs2 Yipf4 Vps54 Kbtbd4 Tmem260 Slk Chfr Megf10 Htra2 N4bp2 Pip5k1b Ppp1r35 Tlk2 Grem2 Srp72 4833420G17Rik Coro6 Map4k5 Rabggtb
Pigs Vta1 Ccnl2 Epb41 Hmmr Nbn Ddr2 Pank3 Cog8 Rlim Acads Ints2 Etv3 Dhdds Gba2 Mrtfb Epb41l2 Crkl Tars2 Natd1 Stk10 Odf2l Slc27a2 Eps15 Ntaq1
Aktip Serpina1b Zcchc2 Ctns Ly9 Kif2a Itgb1 Map9 Usp9x Chd4 Wwp2 Erbin Eif2ak2 Tgs1 Gnb1 Slc7a6 Herc2 Adgra2 Ppil1 Eif5 Cmya5 Cyth2 Recql Clstn1 Klf3
Sord Pbk Sos1 Kng1 Dipk2a Zfp653 Cox5a Gprin3 Rxra Bag2 Hoxc10 Senp5 Mdc1 Zfta Themis Magi3 Xkr9 Atad2 Prag1 Med8 Chmp1b2 Elac2 Bloc1s5 Klhl18 Ypel3
Hjurp Map3k11 Casp2 Cpsf6 Rnf145 Suco Fkrp Tsn Rasa1 Orc2 Msrb2 Ccnk Flad1 Cog6 Gnaq Gfer Ranbp2 Pom121 Ubap2l Tm9sf3 Wnt9a Hdac6 Cars1 Cdc6 Tmem63a
Cyrib Cks2 Orai1 Sorbs2 Zranb1 Usp15 Dnaja1 Daam1 Ubap1 Vamp1 Nomo1 Faf2 Mrs2 Arg1 Rchy1 Crlf3 Suv39h2 Zfp512b Rtl8a Rnf125 Enpp4 Fscn1 Pla2g4a Ncapg Dhodh
Art4 Aifm2 Vps39 Pex7 Tbck Pfkl Acly Smdt1 Clic4 Ttc5 Trappc4 Rfwd3 Col1a2 Acat2 Tet1 Prep Smarca4 Zfp12 Syne1 Armc1 Stk24 Dsg3 Decr2 Prdm4 Cdk1
Il1rap Elovl6 Ik Bmp2k Pik3c2a Pot1a Eloa Fgd3 Cyp4a12b Tgfbrap1 Ints7 Pan2 Rhog Gls Sirpa Sqle Slc2a3 Serinc3 Cul3 Nab2 Tpr Alg11 Paxbp1 Mn1 Zim1
Lipa Zfp58 Gpr108 Phf8 Hnrnpab Hk2 Zcchc14 Irf6 Rtn3 Kcnj2 Cask Ube2w St3gal1 Clcn3 Ergic1 Tbcel Zhx1 Ankrd12 B4galt1 Rgl3 Sema3e Ghr Ube2s Zfpl1 Akna
Ctsd Tnrc18 Lpin1 Cep135 Aste1 Canx Micos10 Rad23a Pcnt Tmem88 Exoc3 Rcc2 Alas1 Asph Psmb4 Cops4 Slc25a46 Gga1 Wasf1 Dnajc18 Rreb1 Wsb1 Myo1d Camk2a Rest
Gbe1 Herc4 Nup210 Slc16a10 Sptbn1 Tifab Pgm3 Timp2 Zfp266 Tab2 Cc2d1a Mims1 Mmp15 Prdm16 Klf10 Lasp1 Mug1 Hephl1 Gsdmd Tob2 Igsf3 Wipf1 Socs7 Alkbh3 F3
C1d Apoa4 Tmem109 Ccser2 Macf1 Dvl1 Apon Spopl Slc35f5 Rps15a Rab14 Fgf2 Cdca7 Spcs3 Bcl11b Nkain1 Ppm1d Kif18a Antxr1 Nin Eapp Las1l Tubd1 Trim26 Zfp654
Itgb8 Gdi2 Pmpcb Zfpm2 Huwe1 Itgb5 Mtbp Desi1 Lrrc4c Asb7 Clcn5 Kdm7a Usp53 Arpp19 Ube2d3 Mgat4b Kctd5 Apobec3 Pim3 Got2 St3gal4 Ddb1 Zkscan8 Ankrd52 Ncam1
Col4a1 Nmrk1 Nol3 Itfg1 Epha7 Herpud2 Casz1 Elmo1 Dock4 Ddx46 Impact Slc25a36 Ppp4r1 Npat Foxo4 Mettl9 Pak1 Dnaaf2 Nnt Fmo5 Lonp1 Rnf187 Tmod3 Matn2 Aox3
Prpf6 Rps6ka5 Osm Tmem263 Fbxo40 Trim12c Stac2 Ska2 Tbk1 Hmgcl Ankrd17 Capns1 Sigmar1 Itm2a Gldc Zyx Ankrd9 Mmgt1 Rac2 Smad5 Eif5b Ppargc1a Ubash3a Rps6ka3 Camsap2
Sp140 Map4 Gosr2 Adat1 Depdc5 Gpatch8 Ifngr2 Csnk2b Ddx56 Il10ra Rbm28 Arfgef3 Plekha3 S100a9 Osgin1 Nuak1 Qrich1 Grb10 Ifitm3 Ap4m1 Nufip2 Septin7 Mnt Homer2 Timm50
Alkbh1 Acadsb Mrfap1 Tonsl Cdk9 Slc35b4 Tmem167b Parg Nploc4 Cavin2 Dnaja2 Ltn1 Smarcc1 Rbm14 Map2k4 Brd8 Ptprj Edem1 Scyl1 Eef1b2 Slc25a37 Nr6a1 B4galt3 Usp37 Akap7
Mta1 Tle3 Fto Rnmt Tatdn3 Tram2 Melk Ppp1r3c E130308A19Rik Dntt Dis3 Nedd4l Lancl1 Prpf40a Nr1d1 Metap2 Nucb1 Nap1l1 Ptpn22 Pnp Gltp Dda1 Depdc1b Mpc2 Wdr45b
Itpripl2 Dnajc15 Kat7 1600012H06Rik Ipo5 Serp1 Bri3bp Eeig1 Kcnj3 Mbtps1 Ncor2 Adamts1 Reep4 Cgrrf1 Tbpl1 Rnf2 Tmem87a Utp6 Zfp53 Gatd1 Agxt Socs6 Rinl Pcdhb22 Hif1an
Pfkfb2 Cxadr Ccdc28a Ncbp1 Ppig Atrx Sco1 Papss1 Pdcd1lg2 Fmnl1 Vps4a Upf2 Mrpl9 D16Ertd472e Trpc4ap Taf4 Snx30 Dock1 Ppt2 Plcb1 Pzp2 Cbx6 Mtmr1 Entpd6 Mcf2l
Nectin2 Kdm5c Phf3 Apom Pbrm1 Fgd4 Ap4e1 Slc2a2 Synrg Plk2 Gosr1 Aldh1l2 Pparg Zmym4 Pole Spns1 Lmo7 Mob1a Cavin1 Dnal1 Ppp1r15a Dnajc1 Zmym2 Tnfaip2 Plce1
Zfp938 Emp1 Mcoln1 Mospd1 Pi4ka Smc3 Hmgb2 Prkar1a Anxa4 Coro2a Ap1b1 Ubr3 Msl2 Oat Pip4k2b Tstd2 Fign Ttc38 Ogfod3 Mpeg1 Zfp101 Clasp2 Glcci1 Gcnt4 D2hgdh
Kctd3 Zfp217 Obscn Gpm6b Nrde2 Nsd3 AU040320 Arfip2 Syvn1 Cdk13 Dym Smad1 Nrp2 Ctsa Ap2b1 Smc5 Mcur1 Abca1 Cmtr2 Aadac Ldah Wars2 Sdha Bptf Fbln2
Lyst Il15ra Mars2 Ttc4 Poc1b Trmt10c Mprip Rab9 Edn1 Gm42688 Acnat2 Zc3h7b Nucks1 Magt1 Etnk2 Acox1 Myo18b Cpeb3 Shroom3 1110059E24Rik Lgr4 Kifap3 Rab10 Paqr9 Dbn1
Fxr2 Aimp2 Uvrag Def6 Cdk8 Snx17 Lmln Usp32 Lmbrd2 Trappc5 Taf5 Tcf4 Eif2a Foxk1 Stam Stt3b Arrb1 Gtf3c6 Pacs1 Naprt Asxl1 Cetn2 Srpra Rnf149 Hoxa10
Tacc2 Dhx37 Gimap6 Far1 Tubb2b Fam193a Lcn2 Hps5 Fermt2 Pank1 Rnf146 Wasl Atg13 Itgb2 Atxn7l1 Slc7a11 Vtn Plk1 Usp1 Ces1d Amot Limch1 Nr1d2 Foxn2 Ppp2r5c
Rundc1 Nbdy Camk2g Dlg4 Plek Lpcat1 Cacul1 Mars1 Fbxo38 Ndrg1 Khnyn Cry2 Arap2 Luc7l2 Pdk2 Slc35c1 Atg5 Cmpk1 Fam76b Mdn1 Inpp5d Rasal3 Gm29427 Timm10b Fbxo32
Ccni Cep55 Cplane1 Ppp4r2 Zcchc3 Zfp251 Zbtb33 Kif3b Phactr4 Sec22b Epdr1 Fbxo42 Eid3 Fiz1 Osbp Rbm20 Slc10a3 Ublcp1 Ggt5 Ecpas Atp8a1 Sike1 Baz2a Cyb5b Ceacam1
Ppm1a Mllt11 Taf13 Atg12 Jag2 Ubl4a Itpr2 Nmt1 Rhoa Ttll12 Igfbp1 Dbnl Hoxc4 Nopchap1 Dgkz Desi2 Bicral Efcab14 Mtarc2 Slc30a7 Rpl14 Zfp451 Dennd4c Brd4 Atp6v1b2
Mlx Champ1 Triap1 Xpo5 Nfib Prpf8 Pcgf2 Noc3l Frk Tom1l2 Sbds Rc3h1 Ythdc1 Fcho1 Fam222b Supt6 Abcc5 Srd5a3 Btbd8 Stau1 Ufl1 Fam50a Dgat2 Cops8 Akap13
Tgfb3 Zfand5 Spry1 Ctsb Cog3 Mgat4a Klf9 Epb41l3 Pcsk9 Ehhadh Iigp1c Pbxip1 Atraid Prkcq Nkiras1 Map4k4 Abca3 St8sia1 Ufd1 Snrpa1 Rgcc 2410004B18Rik Lsm14b Tmem87b Tmtc1
Rhob Arhgap5 Stat6 Grhpr Epm2aip1 Aasdhppt Sec24d Tbcd Mfsd8 Cbll1 Sh3d19 Ttc12 Mga Heatr6 Sf3b2 Matr3 Snx13 4930523C07Rik Tmem123 St3gal3 Nsd1 Katnbl1 Zfand6 Eif3e Sae1
Npc1 Nxt2 Col15a1 Zfp706 Aga Pecr Napepld Ap3d1 Popdc2 Stimate Zfp839 Cebpb Fam120c Zfp143 Arhgef2 Rgl1 Zzz3 Dnajc7 Col5a1 Tmem167 Filip1 Mrpl13 Trappc6a Vav2 Il6st
St13 Aspscr1 Rtn4 Mrps21 Mgat2 Capn2 Mmachc Zfp148 Fbxl3 Plekha1 Galnt10 Rpl5 Timmdc1 Rap2c Kif21a Cdk5r1 Mxi1 Pvr Cfl2 Styxl2 Msra Smchd1 Kpna6 Appbp2 R3hdm2
Ywhah Nono Cdk4 Psmc5 Pi4k2a Hps4 Setd1a Tmed7 Ldlr Spop Psmc1 Atosa Tecpr2 Ddx5 Phka1 Med4 Pprc1 Tpp2 Ahnak Tmed8 Edem2 Sgpp1 Mau2 Sh3glb1 Hpd
Igsf6 Srgap2 Mef2a Atr Prlr Smpx Kif26b Cuedc1 Mbtps2 Rab3gap2 Psmg1 Peg3 Cxcr4 Asf1a Zxdb Cdc7 Rad21 Nebl Cavin4 Zfhx4 Atp2a2 Hacd3 N4bp2l2 Cramp1 Cenpf
Cbl Mtf2 Bmp2 Agfg1 Hook1 Ftcd Nup133 Phf20l1 Coro1b Elf2 Carmil2 Cep120 Plg Anln Trnt1 Arrdc3 Rab33b Cdt1 Sec24b Ddx43 Casd1 Mlxip Pnpla6 Tmem144 Cd93
Decr1 Pik3cd Pcyt1a Npepps Rcbtb1 Rab22a Bcar3 Ino80b Zfp346 Slc25a42 Klf12 Slc9a9 Phlpp2 Ro60 Atxn2l Cbr4 Usp46 Clec4f Rpf2 Zfp74 Mtmr3 Ammecr1 Idh1 Zdhhc21 Cyp2a5
Taf1b Tmem156 Tbc1d30 Mlec Rlf Zgpat Smim26 Myo9a Kazn Kdelr2 Dok7 Wdfy3 Pik3c2b Zbtb4 Actr2 Haus2 Arap3 Cnksr3 Top1 Epm2a Crem Arl4d Casc3 Dnajb9 Rab18
Apoa5 Cdc42ep2 Ndufa13 Kbtbd8 Nes Elp1 Ctsc Cmtm3 Synpo Slamf9 Dgkd Ints4 Oxsr1 Gtf2e1 Amfr Gm49318 Tpm3 Fasn Fkbp1a Nadk2 Myh9 Rab11a Zfp275 Orai3 Rps19
Anxa11 Pex13 Lhfpl2 Eif4e3 Tpcn1 Nek7 Skp1 Adora2b Armc8 Adgrf5 Ndst1 Rnf213 Wwc2 Rusc2 Psmd3 Zap70 Kdm5a Tufm 1810030O07Rik Uck2 Ipcef1 Kcnd2 Copb1 Chrng Vash2
Tgm2 Ube2e3 Fer Nckap1l Pop1 Prune2 Zc2hc1a Iah1 Ifrd1 Hrc Zswim6 Cul5 Nlk Gpihbp1 Caml Fdx1 Msn Eif4a3 Serf2 Bcl10 Smad2 Jak2 Etv6 Mt2 Hs2st1
Ipo8 Mob1b Mgrn1 Baz1a Bckdhb Sigirr Mtor Ptpn12 Pigr Ptk2 Sulf1 Pdia6 Ralbp1 Mras Smarcd1 Med27 Ehbp1l1 Med13 Tcf7l2 Hpgd Tbc1d15 Emsy Yipf6 Slc27a5 Dapl1
Epn3 Vdac1 Cobll1 Myef2l Cep85l Cep192 Arpc2 Rhobtb3 Septin11 Pou2f1 Trps1 Csk Adam17 Kat14 Hba-a1 Txnrd1 Coa6 Golga1 Txndc12 Ssx2ip Slco2b1 Git2 Cxxc5 Uqcrc1 Klf2
Fxyd5 Hsp90b1 Diaph2 Irgm2 Zfp623 Saa3 Hps3 Prkaca Dpy19l1 Ptpn6 Nub1 Proz Ccna2 Gm37988 Dync1h1 Slc44a2 Armcx5 Smc4 Nkap Ubl5 Creb1 Smad6 Tnfaip8l2 Acsm3 Mphosph9
Ice1 Pglyrp2 Xrcc2 Krit1 Fads3 Gm42878 Psen1 Taok1 Slc16a1 Nars2 Cdk12 Lurap1 Sdhd Txlnb B3gat3 Sdc2 Mrpl12 Scml4 Pon2 Sec23a Tmem175 Xylb Cald1 Sh3bp1 Socs2
Emd Atmin Nqo1 Sdr9c7 Mid1 Snx7 Ccr4 Aldh3a2 Ube2t Ccnd2 Dll1 Rbms3 Stard3nl Lrrc39 Sf3a3 Agap1 Tex2 Sema3d Bcl7a Herc3 Klf6 Mapkap1 Ddx23 Fbxw17 Cpt1b
Nav2 Limk2 Dhx30 Nadk Stom Pxmp2 Umps Atp1b1 Map3k2 Masp1 Pcmtd1 Derl1 Zfp677 Cd59a Tmem47 Cluh H3f3b Nemf Pdk3 Cfh Hspa9 Atp11a Usp24 Zswim4 Ankrd10
Nuak2 Slc4a7 Uqcrc2 Bcl2l13 Lpin2 Sf1 Lmnb1 Itih1 Utrn Slc31a2 Palb2 Srsf2 C2cd3 Ppp2r5e Acp2 Il6 Zbtb10 Saa4 Taf5l Jarid2 Zfp65 Cnot9 Chd2 Lifr Morc3
Filip1l Brwd3 Hacd1 Dhx40 Paip2 Serpina10 Ckap5 Gm49356 Arhgap29 Sik1 Orc3 Brap Amotl1 Kbtbd12 Ugt1a1 Tenm4 Ctr9 Anp32a Mier3 Jph1 Zfp955b Il12rb2 Slc25a29 Myl7 Rad17
Sdcbp Ddx3x Cdh2 Ccdc186 Slc11a2 Zxdc Kdm1a Dtx3 Nufip1 Smarca5 App Gnai2 Cnnm4 Usp33 Kank3 Myo5a Zfp518a Gm14325 Sertad4 Ikbkb Chmp2b Tial1 Ttll4 Klhl20 Parp16
Tgfbr2 Zdhhc9 Bub1b Col12a1 Dse Mical1 Cox6c Zbtb1 Ctbp1 Gatc Mbnl1 Pot1b Akap10 Abcf3 Hsf2 Arfgef1 Steap2 Tnfsf11 Khsrp Ptpn23 Vav1 Apaf1 Grsf1 Cyth1 Pdpk1
Ppip5k2 Ralgps1 Nhsl3 Dnm1l Tnni2 Tm9sf1 Stc1 Fanci Gramd4 Thsd7a Taf12 Tirap Tanc2 Slc25a12 Stk40 Ccn2 Msrb3 Prdx3 Gnl3l Wdtc1 Prkch Glt8d1 Zc3hav1l Zfp81 Fam133b
Phlpp1 Ctso Prepl Nop53 Prdm1 Kdm4b Mis18a Rbm27 Necap1 Fos Fktn Setdb1 Uhmk1 Rpl4 Dtx3l Zfp597 Zdhhc15 Oser1 Serpina3f Mrpl10 Gdi1 Slc12a6 Tnfrsf19 Kdm3a Bcl6
Six5 Cfap20 Nop9 Igfbp3 Snrk Ercc8 Cecr2 Rragc Acvrl1 Agxt2 Sema7a Slc38a9 Id3 Usp13 Agtrap Map2k1 Zbtb5 Atxn7l3b Txn1 Atf5 Eed Prkab1 Entpd5 Degs1 Tspan12
Adcy7 Mob4 Rrbp1 Tbc1d12 Uty Gnl2 Gm49339 Mtch1 Eid1 Adgrl3 Iars1 Zpr1 Zfp207 Gnl3 Ripor2 Dusp8 Tpi1 Mafg Tasl2 Mideas Arhgap28 Thap1 Cbx4 Bhlhe41 Per3
Zfp983 Ube2q1 Coa4 Stat3 Pgm2 Lnpep Ssr1 Birc6 Afap1l1 Cd101 Txnl1 Zbtb16 Nampt Eea1 Carmil1 Gfi1 Dysf Mcm7 Jam2 Sec16b Heatr5a Exoc2 Hdac9 Cyba P4ha1
Ap2s1 Dsp Naa40 Mdm4 Atad1 Col4a2 Bgn Hmgxb4 Vcpip1 Ctbs Pcdh19 Ankrd33b Micu2 Eif2b1 Psmd13 Ctnnal1 Ambra1 Hnrnpll Smarcb1 Peli1 Dicer1 Atp2b4 Pld2 Dcaf1 Tbc1d7
Klhl15 Rbpms2 Ppp6r3 Aqp1 Ube2c Pik3r3 Amz2 Rspry1 Pitpnc1 Ints15 Snx33 Tbc1d14 Ggnbp2 Rasgrp1 Dusp1 Tmem192 Gramd2b Tomm70a Sdhc Itpr1 Zfp40 Trim32 Cdk16 Alg14 Adam8
Chaf1a Wasf2 Slc44a1 Syf2 Creb5 Xpo1 Rps9 Adgrg1 Psmb2 Ubiad1 Vma21-ps Actn1 Reps2 Sde2 Il6ra Ilk Ddx60 Cab39l Lamp1 Tagln2 Usp39 Rab11fip2 Rtf1 Inpp5b Pdcd6ip
Coq3 Selenoo Zfp628 Cinp Trim25 Tenm3 Plpbp Rbbp8 Jak3 Sox11 Thrb Donson Dcun1d3 Mylk Spidr Cited2 Txndc17 Senp1 Tmem39a Idua Ctdsp2 Ube2e2 Ints10 Fbxo3 Slc14a1
Golph3 Asb15 Cyp3a13 Cacnb2 Pdss2 Ube3c Medag Asf1b Atp5f1b Jade1 Ruvbl2 Ero1a Ern1 Vps41 Abcb7 Tmod1 Bbs5 Zcchc24 Pdgfc Mtpap Clk2 Bet1 Rapgef1 Ccr2 Ube2z
Lsm8 Eif3f Kif1b Ly75 Hdac2 Ttn Adipor2 Rbm43 Esrrg Cd300a Atp6v1a Tnfrsf4 Gmnn Ccne1 Acat1 Cul1 Strip2 Fam78a Abhd18 Nol4l Lmod2 Ackr3 Gtpbp4 Mrpl50 Adh1
Cyp2d26 Slc29a3 Cltc Rufy3 Adra1b Ano10 Dtx4 Bop1 0610030E20Rik Brip1 Gtf2b Zfp874a Runx3 Plcl1 Ehd2 Chic1 Ntn4 Setd5 Tpcn2 Exoc5 Bap1 Eif3h Eif2s1 Ephx1 Pdlim1
Abcg1 Calr3 Rc3h2 Prpf38a Synpo2 Tmem170 Lrrc59 Zfp729b Timeless Ikbip Atrn Hoxa11 Rac1 Ube2f Arf1 Asap1 Dph5 Rraga Znhit3 Dhx58 Pear1 Pole3 Rasa2 Zfp729a Paip1
Gm20537 Kif11 Pygm Farsb Rabgap1 Znhit1 Sla Tusc3 Ccdc137 Sgpl1 Nrp1 Rev3l Fcgr2b Atg2a Ccdc85c Rab5if Mtss1 Lrr1 Fhl1 Sfxn1 Gimap4 Pld1 Llph Rap1gds1 Eif2s3y
Ggps1 Mettl18 Pikfyve Trappc2b Cpsf4l Zfp382 Cnot6l Cacna1c Wdr5 Tnfrsf9 Sqstm1 Usf3 Faim Ibtk Wdr6 Nol10 Sting1 Prkcd Cd164 Tcn2 Adgre1 Mphosph8 Utp18 Strn4 Tm6sf1
Rab5c Cacfd1 Cdc42bpa R3hdm1 Ube2a Taf1a Klhl24 Fbxl4 Socs3 Coq10a Gapvd1 Sit1 Zfp445 Ankrd46 Ppp4r3a Hspb7 Cdv3 Sec63 Pum1 Calu Ikzf2 Armcx4 Tubb4b Nmnat1 Lypla1
Aff1 Pi15 Cerk Cenpi Utp3 Gmppb Myc Cab39 Prkca Fundc1 Wdr59 Ncoa2 Cdc42ep1 Slc25a22 Pccb Rhbdd1 Cfi Fosl2 Phc2 Zfx Cracd Cep170b Gid8 Marf1 Pold3
Ezh2 Senp2 Ddx1 Gbp7 Btrc Tspan14 Dclk1 Siglec1 Gpn2 Ppp1ca Ndufv1 Pgam5 Myh2 Dhx35 Cep68 Myh8 Zfp644 Saraf Ogt Zik1 Polb B4galt5 Smim15 Ahctf1 Eme2
Tkfc Tbc1d5 Col6a1 Notch3 Kmt2a Acsm1 Psap Ttbk1 Ipo4 Etfrf1 Yy1 Aldoa Sqor Ankib1 Afg1l Spart Xpnpep3 Fmo1 Usp40 Ugp2 Sgcb Spg21 Kansl3 Stxbp1 Gpatch2
Ptpn11 Rpa2 Sorl1 Nsf Srsf7 Cpne3 Xpo7 Gata4 Stab1 St8sia6 Magohb Anapc7 Yae1d1 Adam22 Cant1 Acsl4 Cdc123 Ripk1 Sipa1l3 Yod1 Rpgrip1l Mcm4 Mrps27 Gart Ppif
Polr1e Abhd11 Bbx Metrnl Chuk Cyfip2 Lrrc58 Pcmtd2 Ergic2 Cmtr1 Abcc9 Capzb Lpgat1 Aldh1a1 Arhgap12 Ccr7 Slc25a23 Actr10 Ubr5 Actn2 Nav3 Erich1 Fbh1 Gcnt1 Tmem9b
Stx17 Acsl3 Brk1 Grcc10 Ccdc28b Mapkapk5 Crot Taf3 Slc35a3 Id2 Znhit6 Lrpprc Rad18 Rrad Surf4 Zmpste24 Cdc16 Parp3 Lsmem2 Elp6 Mfap3l Rmnd5a Fchsd2 Alpk2 Esrp2
Nexn Rfx7 Zfp326 Stradb Hsd17b10 Fam98a Ubqln2 Ipo11 Nid1 Ndufa8 Fam120b Osbpl2 Tmem50b Ppm1k Rbm4 Ell2 Slmap Fancg Cnp Jmy Mat2b Vps16 Ctc1 Tns1 Agpat4
Rps6kc1 Isy1 Adtrp Mcm5 Stx12 Sptlc2 Slc38a10 Stt3a Gpc4 Spp1 Atp5mc3 Mad2l1 Larp4b Fmn1 Klhl9 Wnk1 Ddx42 Nol9 Hyou1 Gtf3c3 Rasgef1b Bnc2 Arglu1 Avl9 Abtb2
Ulbp1 Pnkd Ganab Rnasek Il13ra1 Rbm24 Zfp113 Kdm6b Stat5a Tpst2 1110002E22Rik Slc38a4 Cnih1 A1cf Gls2 Bhlhb9 Klhl28 Reep3 Meak7 Hectd4 Bnip5 Urb2 Cdk5rap2 Sh2d3c Hagh
Eml4 Abcd3 Gna12 Dnajc5 Uba2 Nfil3 Pgd Cdon Pals2 Rtraf Sik3 Rbm5 Bmi1 Slc11a1 Otud4 Hycc2 Smim10l2a Tasor Sec11a Tbc1d9b Cggbp1 Galc Nmi Kif3a Siah2
Tmem209 Stx7 Usp19 Zbed6 Ankra2 Trp53inp2 Sntb2 Cyp3a25 Helz2 Gtpbp8 Bcorl1 Ankrd23 Phf14 Zfp827 Pnn Nhs Msr1 Ssh2 Enc1 Clptm1 Maged1 Bahcc1 Zmynd8 Itga2 Togaram1
Fmr1 Cnot1 Fads1 Nhsl2 Dguok Tapbpl Prex2 Eif4ebp2 Arf4 Arid5b Ubxn2b Homer1 Slc33a1 Oga Ipo7 Ptpn14 Ttpal Myadm Nfatc3 Crebzf Resf1 Plxna1 Myo10 Bod1 Chordc1
Fermt3 Paqr4 Csde1 Cad Rcn2 Exosc3 Mxd4 Actr6 Ctdspl2 Synj2bp Timm10 Tlr7 Noazfp Mavs Plekho2 Tbc1d32 Trak2 Cstf2 Efna1 Actb Ndufb9 Gimap9 Lbp Rnf17 Zfp961
